Disease: antisocial personality disorder
Species: Homo sapiens
Database: Rat Genome Database disease ontology annotations
Description: A personality disorder that involves a pervasive pattern of disregard for, and violation of, the rights of others that begins in childhood or early adolescence and continues into adulthood.
Identifier: DOID:10939
Synonyms: antisocial behavior; Antisocial Behavior Following Childhood Maltreatment, Susceptibility To; Antisocial Personalities; Antisocial Personality; Antisocial Personality Disorders; asocial personality
Parent terms: is a personality disorder
Evidence codes: EXP inferred from experiment; IAGP association of genotype and phenotype; IGI genetic interaction; ISS sequence or structural similarity

Genes annotated directly (5):
- ABCB1 (ATP binding cassette subfamily B member 1): susceptibility, IAGP PMID:25918995
- CACNG8 (calcium voltage-gated channel auxiliary subunit gamma 8): ISS from MouseDO
- DRD4 (dopamine receptor D4): IGI PMID:17587443 | susceptibility, IAGP PMID:26648004
- HTR1B (5-hydroxytryptamine receptor 1B): susceptibility, IAGP PMID:9819067
- MAOA (monoamine oxidase A): EXP from CTD PMID:12161658

Shown not to apply (1):
- HTR1B : no association, IAGP PMID:11751038; IAGP PMID:20575831
